DYRK2 (dual specificity tyrosine phosphorylation regulated kinase 2)
Homo sapiens, KEA3, PhosD.All library

Content: substrates predicted by PhosD

Predicted substrates (832):
PSMA1, SMARCA4, HNRNPF, ZNF619, JADE1, TNRC6A, SOCS1, UBE2I, H1-4, SORBS2, ATF3, DNMT3A, POLR2H, UBE2K, MAPK9, UBE2B, ZNF420, NSD3, SAFB, RNF34, PRDM6, JUND, YWHAQ, HNRNPU, CSNK1D,
ZNF148, CUL4A, IRF3, PIK3R1, ARID4B, TTI1, LRRK2, RAD23A, CDKL3, ATR, RUVBL2, CUL2, SMARCAD1, CBX3, SSB, SLC25A12, AXL, ZFP57, GRB2, SMAD6, WIZ, FOXL2, LCP2, ZNF107, PHKG2,
RFC1, CILK1, CREB1, ATF4, KAT5, PDPK1, SQSTM1, HNRNPM, RFC3, MSL2, FOSL1, TRIM55, SP3, ZNF174, RPS6KB1, SF3A2, SALL1, RNF11, DAPK1, CDK14, FYN, CHFR, RNF20, HNRNPC, UBE2J1,
ZNF512B, HDGF, PSMA7, KAT7, YWHAZ, UFC1, SP1, KMT2C, SF3B6, BARD1, ZNF668, LATS2, ZNF10, ATM, UBASH3B, ZNF835, RBM8A, CDK1, RNF39, ZNF106, ZBTB18, FLG, SLA, MGRN1, TRIM28,
PRKCZ, PHF14, ATF6B, KDR, S100A2, ARMCX2, UBE2M, MZF1, BATF, CBLC, CAMK2B, ROCK1, COP1, TGFBR2, CXXC1, ZMYND11, EPHA2, SMG1, CNKSR1, CBLB, GLI1, SNRNP70, ZNF24, RBPMS2, TRA2B,
ZFAT, TRRAP, HSF2, S100A8, CAMK1, VRK1, ZBTB44, CEBPD, RUNX1, PATZ1, H1-1, DYNC1H1, RANBP9, TSSK3, LYN, VRK2, MAPK11, ZFR, MIB1, TNIK, ING1, RNF111, CREB5, TEC, MKI67,
SNRNP200, KAT6A, APTX, WT1, MAPK1, YBX1, NUFIP1, KAT2B, JUN, TRAFD1, NONO, SYMPK, RNF10, PRKCQ, HTT, CHD4, TRAF6, RYK, CDK9, HNRNPH2, CHKA, BMPR1A, CUL7, CAB39, RNF185,
HSF2BP, CDK16, UBE2O, TSC2, TSG101, KPNA3, IKBKE, MET, PBK, UBE2Z, MAP2K3, LCK, BMX, MSL3, TDP2, DTX3L, XPO1, IGF1R, RBMXL2, IGF2BP3, MAPK14, FGFR2, SUZ12, S100A1, NUAK2,
IRF9, CAND1, ORC1, RFFL, TBK1, CREBZF, PRKCE, KLF6, KAT2A, FLI1, ADNP2, CTCF, CDK8, CSE1L, EIF5A2, MAP3K11, RNF181, STK4, CAMK4, ZAP70, SPI1, HNRNPUL1, SMARCC1, NEK1, RPS6KC1,
STK16, RCC1, RIPK3, EIF2AK2, HINFP, SUPT6H, MYL12A, ADAR, CDK2, PIK3CA, EPHB1, MATR3, MPHOSPH8, PRKCH, GPS1, CAMK1D, MUL1, MCM7, MAPK8, SLA2, CTNNBL1, MAPK7, DVL2, NTPCR, PA2G4,
HIC1, SASH3, SRSF7, PTK2, TTI2, ZBTB11, PLS3, NMI, COPS2, ING3, KMT2B, NCK2, FOXO1, CREM, ZNF823, BMI1, MKRN1, DAZL, SDF4, CEBPZ, BCL11A, RCHY1, ATP5F1B, RPL8, ERF,
CEBPE, NUCB1, EPHA3, GFI1, HNRNPD, SUV39H1, GSK3B, RPL23A, ATF2, IPO13, CDC34, ERBB4, MAPK3, TNS4, APC, ZHX1, ZNF462, INPP5D, RALYL, PPFIBP1, PSMC5, RELA, EGR2, MAFK, GSK3A,
NCBP1, UBE4B, KDM1A, TRAF3, PNKP, ERBB2, ZBTB16, RFWD3, MCM4, STAP1, IGF2BP1, MARK3, RPS11, MDC1, ARID1A, PDCD6, PSMA4, CREBBP, MYBBP1A, E2F4, CBX4, RCC2, SH2B2, ASH2L, KMT2E,
MAP3K14, MELK, ZNF385A, VCP, PLK1, JUNB, HUWE1, YY1, PRKG1, CSNK1A1, KIFAP3, TRAF4, PAX5, MCM6, RAD17, MEX3C, POLR2G, FOXO3, BMPR2, DCUN1D1, NUCB2, TAF1, ZNF382, RNF7, RPA3,
HDAC6, ETS1, RBBP6, ETS2, PARK7, RMND5B, BLNK, AP2A1, UHRF2, PLK3, NFATC3, CUL1, CTNNB1, PIK3R2, SALL3, MCM8, CBX5, SRSF1, DVL1, PSMA3, CLK3, UBE2D3, TP63, MST1R, OTUD7B,
EWSR1, IKZF1, CCAR1, ARAF, ZEB2, ZNF197, CEBPG, PEX10, VAV1, DNMT3B, STK35, SNAI2, TRMT2A, NFATC1, MARCHF5, PTPN6, NUB1, RUNX2, HNRNPR, SMAD3, UBE2D1, IKZF3, PABPC1, SRSF2, ADNP,
STAT5B, PSMA6, RIMS1, SMAD2, CBL, RIGI, PSMA5, MCM5, MAPK6, STK11, NF1, CHEK1, KIF1B, ACVR1B, PHC1, NCK1, KCNIP4, NIPBL, FGR, UBR5, HERC2, SRSF12, CUL5, CTNND1, PLAGL1,
ORC4, TEK, ELK1, SAMSN1, TRIM27, CAPN1, CLTC, ZEB1, HNRNPDL, OTUD7A, ING5, LTK, CFTR, PPP2R1A, EIF3A, MTOR, STAT5A, SLC25A13, UHRF1, RIMS2, YWHAE, HNRNPH1, DST, TTN, IRF2BP1,
EIF3K, GTF2E1, EIF2AK4, FLT3, USP25, ITK, RAVER1, KCNIP1, RNF139, PLCG1, ABCF3, MAP2K6, ATXN7, FOXO4, DYRK2, YWHAG, PIK3CB, TRPS1, CRKL, PRKAA2, KCNIP2, LIG4, EP300, MARK2, CSNK2A2,
REPS2, NBN, PML, TRIM29, HERC5, RSPH14, PRMT3, MAP3K5, ACTN1, RNF144B, DYRK4, MSH6, YWHAH, SOCS6, FOXG1, AURKB, KCNIP3, TRIM41, COPS3, PPARGC1A, ACTN2, RUVBL1, DPYSL5, EGFR, TRIM39,
S100A4, PSMC1, RAD18, RANGAP1, KPNB1, PRKACA, SMARCA2, PRDM2, MAPKAPK5, RAF1, H1-2, PDGFRA, HCK, FUS, SFPQ, YWHAB, RNF115, PIAS4, RFX1, EFCAB6, ZNF135, RPS6KA5, CHD3, NXF3, ALYREF,
TRIM72, DPYSL2, PAX6, SNIP1, HIPK2, PTPN11, UBE2V1, HNRNPAB, ITSN1, SNAI1, MMS19, UBE2G1, G3BP2, MYL9, XIAP, SH3BP2, HLCS, MAPK10, POGZ, GTF2F2, KIT, NIN, PHF20, S100A6, EPHA8,
RIPK2, TYK2, CDK7, CUL9, MKNK2, AURKA, RPS6KA6, CBX1, SMAD7, HPCA, TRIM63, PSMC3, USP20, SGK1, ABL1, CSF1R, MKRN3, KLF8, MDM4, VHL, CBX8, CUL3, ACVR1, ZNF521, NUAK1,
STK38, LNX2, NFE2L1, ZMIZ1, NLK, TRIM23, CSNK2A1, MTHFSD, TP73, IRF7, SRC, DCAF1, RAD23B, FOXH1, ZBTB2, PRKD1, TOPORS, SRSF11, CDKL2, HNRNPA2B1, CHD2, ZNF423, SAFB2, WNK1, HNRNPA1,
S100A10, EIF1AX, TRIM8, ZNF335, SYVN1, RAD51, USP33, GRAP2, BACH1, PPP3R1, UBE2D2, SMAD4, NTRK1, ZBTB7A, HNRNPLL, S100A11, BIRC7, ZNF451, MGA, ASH1L, SRPK2, AIRE, RIC8A, PRKCA, ARK2C,
MNDA, EPHA4, FLT1, RASGRP1, DAPK3, TRIM24, PDGFRB, PSMD6, HSPBP1, VAV2, HGS, TRA2A, G3BP1, RPA1, UBE2A, YES1, RPS24, DAZ1, IRF1, RCN2, CAD, ZMAT2, HSF1, NEK6, RBM48,
MNAT1, TTC3, CDK6, KDM2A, HIPK4, USP16, IRF8, TOE1, KMT2A, INSR, USP9X, UBE2N, CDC7, TARDBP, DAXX, DCX, UBASH3A, PSMD11, PCGF2, RNF128, BTK, HMGB1, TGFBR1, CEBPA, MECOM,
SPTAN1, BRAF, TTK, ARIH2, HSF4, POT1, KAT8, RNF2, CHD8, CSK, DZIP3, S100B, SF3B1, NOC2L, BRD8, EGR1, TRIM32, SPTA1, RWDD3, ING2, BLK, HNRNPL, CDK5, CHUK, STAT1,
RYR1, IFI16, CHEK2, TP53RK, XPO5, TRIP13, KLF5, PRKCI, MARK1, KPNA2, PSMA2, RPA2, NFE2L2, CEBPB, COPS4, SYK, TRIM21, TNK2, STUB1, KATNA1, BIRC3, TOLLIP, STAP2, MAPK13, MORF4L1,
E2F1, GPATCH8, TFDP1, RBM23, CSDE1, PPP2R5C, TBC1D4, CSNK1E, CDC6, CRK, NABP2, RNF126, PIM1, CAMKK1, BATF3, CAMK2G, NSD2, MAP3K3, BRD7, USP5, RIOK3, RPH3A, ZBTB17, KLF4, TRIM54,
NFKB2, XBP1, DPYSL4, SMAD9, MEX3B, STAT6, ZNF8, FOS, TRIM33, ZNF646, SMAD5, CNOT9, PPP2R1B, PTK2B, PRKD2, RFC4, TRIM26, ZNF160, L3MBTL1, INPPL1, MYL6, IRF5, SFN, UBXN7, SRPK1,
JAK2, MCM2, TP53, CUL4B, E2F5, SMAD1, TRAF2, CALU, SHC1, TBP, RBPMS, NUCLEOLIN, MAP3K7, UBE2G2, RNF141, UBE2L3, TRIM59, CDK4, KPNA4, IKBKB, HNRNPA3, PCGF6, USP39, DDIT3, KLF11,
REPS1, HIPK3, NVL, PHF1, UBQLN2, RFC5, MAPKAPK2, JDP2, ETV6, NXF1, RBX1, HIPK1, ELAVL1, ING4, PRKCD, MARK4, MAP3K1, RIF1, PRKDC, PIAS3, MCRS1, AKT1, ZNF101, NFKB1, RET,
EIF5A, RING1, DNMT3L, MEX3D, BRCA1, CRMP1, ITSN2
